Organism: Homo sapiens
Source: Rat Genome Database disease ontology annotations
Evidence codes: IAGP association of genotype and phenotype; IDA direct assay; IEP expression pattern; IMP mutant phenotype; ISO sequence orthology

Genes annotated directly (13):
- AKT1 (AKT serine/threonine kinase 1): IAGP from ClinVar PMID:17611497
- BRCA1 (BRCA1 DNA repair associated): treatment, IMP PMID:8589721
- CAT (catalase): IEP PMID:25050522
- CCNE1 (cyclin E1): IDA PMID:18089785
- CCNG1 (cyclin G1): ISO PMID:11146550
- CYP1B1 (cytochrome P450 family 1 subfamily B member 1): ISO PMID:11097088
- H19 (H19 imprinted maternally expressed transcript): IEP PMID:9811352
- KSR1 (kinase suppressor of ras 1): severity, IMP PMID:24909178
- MUC1 (mucin 1, cell surface associated): IEP PMID:7678777
- MXI1 (MAX interactor 1, dimerization protein): ISO PMID:10849326
- PIK3CA (phosphatidylinositol-4,5-bisphosphate 3-kinase catalytic subunit alpha): IAGP from ClinVar PMID:15016963; IAGP from ClinVar PMID:39434542
- TNF (tumor necrosis factor): IDA PMID:12536235
- TP53 (tumor protein p53): ISO PMID:11146550

Shown not to apply (1):
- FGFR3 (fibroblast growth factor receptor 3): no association, IAGP PMID:11466624

Further genes annotated to more specific terms (1):
- ERBB2 (erb-b2 receptor tyrosine kinase 2)

Disease: breast adenocarcinoma
A breast carcinoma that originates in the milk ducts and/or lobules (glandular tissue) of the breast.
Identifier: DOID:3458
Synonyms: adenocarcinoma of breast; adenocarcinoma of the breast; mammary adenocarcinoma
Parent terms: is a adenocarcinoma; is a breast carcinoma
Child terms with annotated genes: mammary Paget's disease (1)
